# Branchial arch defects

Organism: Homo sapiens
Source: Enrichr library Rare Diseases GeneRIF ARCHS4 Predictions
Set type: genes associated with a disease
Resource: https://www.ncbi.nlm.nih.gov/gene/about-generif

Genes (200):
ABL1, ADGRL1, AGRN, AKT1S1, ANKRD13B, ANKRD52, AP3D1, ARHGAP39, ATAD3A, ATN1, B4GALNT4, B4GALT2, BAG6, BCAR1, BTBD2, CAD, CAMSAP3, CARM1, CASKIN2, CBX2, CCDC85C, CDC42BPB, CDC42EP1, CDK16, CDT1,
CELSR2, CENPB, CEP170B, CHERP, CHTF18, CIC, CLUH, CNOT12, CNOT3, CPSF1, CSNK1E, CTB-50L17.10, DAB2IP, DAG1, DAPK3, DBN1, DDR1, DDX54, DLG5, DLX1, DUS1L, DVL1, DVL2, DVL3, DYNC2I2,
E2F1, EEF2, EHMT2, EIF3C, EIF4G1, EPHB4, EPN1, ERF, FAAP100, FBRSL1, FBXL19, FOXC1, FOXM1, FOXP4, FSCN1, GIPC1, GLIS2, GPC1, GPS1, GPSM1, GTF3C1, H2AX, HCFC1, HDGF, HGS,
HNRNPUL1, IGSF3, ILF3, INCENP, INTS1, IRF2BP1, JAG2, JMJD8, JUP, KCTD15, KHSRP, KIF26A, KLC2, LAMA5, LMNB2, LONP1, LRFN4, LRP3, LRRC14, LZTS2, MACROH2A2, MARCKSL1, MAZ, MBD3, MLLT1,
MTA1, MTCL2, MYBBP1A, NACC1, NCOR2, NECTIN1, NELFB, NHSL3, NLGN2, NR2F6, NSD2, NT5DC2, PAQR4, PCGF2, PIGQ, PIK3R2, PKMYT1, PLXNA1, PODXL2, PPFIA3, PPP1R14B, PPP2R1A, PPP5C, PRCC, PRMT1,
PRPF19, PRR12, PRRC2A, PRRC2B, PSMD3, PTBP1, PTK7, PTMS, PTOV1, PTPRF, PTPRS, PYCR1, RAB11FIP3, RAC3, RANGAP1, RARG, RECQL4, RHBDF1, RNF187, RNF40, SACK1H, SAMD11, SCAF1, SCRIB, SETD1A,
SF3A2, SLC1A5, SLC25A10, SLC2A4RG, SLC4A2, SMARCA4, SMARCB1, SMARCD1, SMPD4, SOX12, SPINDOC, SRCAP, STK25, STRN4, TAOK2, TBC1D16, TCF3, TEAD3, TELO2, THOP1, TMEM132A, TMEM184B, TMEM201, TNPO2, TNRC18,
TOMM40, TONSL, TRAF4, TRAF7, TRIM28, TSC2, TUBB, U2AF2, UBA1, UBE2S, UBQLN4, USP5, VARS1, WIZ, ZBTB12, ZC3H7B, ZMYND19, ZNF205, ZNF219, ZNF358, ZNF598, ZNF629, ZNF703, ZNF768, ZNF777
